Organism: Rattus norvegicus
Source: Gene Ontology annotations
Aspect: molecular function
Further genes annotated only to more specific terms: 377
Evidence codes: ISO sequence orthology

Genes annotated directly (2):
- Zzef1 (zinc finger ZZ-type and EF-hand domain containing 1): enables, ISO
- Trim13 (tripartite motif-containing 13): enables, ISO

GO term: ubiquitin-like protein ligase activity
Catalysis of the transfer of a ubiquitin-like protein (ULP) to a substrate protein via the reaction X-ULP + S = X + S-ULP, where X is either an E2 or E3 enzyme, the X-ULP linkage is a thioester bond, and the S-ULP linkage is an isopeptide bond between the C-terminal glycine of ULP and the epsilon-amino group of lysine residues in the substrate.
Identifier: GO:0061659
Synonyms: small conjugating protein ligase activity
Parent terms: is a ubiquitin-like protein transferase activity
Child terms with annotated genes: Atg8-family ligase activity (3); ubiquitin protein ligase activity (364); ISG15 ligase activity (1); NEDD8 ligase activity (3); SUMO ligase activity (13); UFM1 ligase activity (1)
